Transcription factor: PA2G4 (proliferation-associated 2G4)
Species: Homo sapiens
Database: ChEA3 tissue library, urinary
Content: genes co-expressed with the factor in samples of this tissue

Co-expressed genes (300):
PRMT5, SSRP1, CCT3, ILF2, MRPL37, SF3A3, NOLC1, CDC123, RRM1, RAN, PPM1G, STIP1, CCT7, ZWINT, NCAPH, CDC45, FEN1, TTC4, MYBL2, POLE3, SNRPC, USP39, FARSB, NME1, CCT5,
WDR77, MRTO4, TRIP13, PRC1, CCT4, CCDC86, PARP1, CKAP2, TOMM40, CDK2, XRCC6, RFC2, RCC1, KDM4D, CHAF1A, CDC25C, COPS3, SAE1, NOP14, BYSL, RUVBL2, RPA2, DTL, KIF4A, MRPL9,
TARS1, EIF3I, C1QBP, MCMBP, SUPT16H, NOB1, HSPA14, FBL, RAET1K, NCAPG, WBP11, RFC5, NME2, TUBA1B, NOP2, RAD54L, LRR1, EFTUD2, KPNA2, CCNB1, CDC25A, ORC1, UBE2T, SNRPD3, TUBG1,
NCAPD2, NABP2, SNRPA, LMNB1, PAICS, MCM6, CDCA8, DDX21, CCNA2, MCM4, ALYREF, SNRPB, C9orf40, DCLRE1B, EIF5A, DNMT1, EIF3B, KIF2C, POP7, OIP5, DNAJC8, RPS10, TIMCC, SNRNP40, PCGF6,
LTV1, NCAPD3, PPIL1, MTFR2, DHFR, TCP1, PPA1, KIF11, SAAL1, PPIH, MCM5, RNASEH2A, NDC1, CENPQ, MCM2, ZNF689, TTK, LAS1L, LRRC59, H2AZ1, IPO4, UBE2S, NHP2, PRIM1, MAP6D1,
POLD2, PSRC1, CDC6, HDAC3, UTP14A, CENPU, CDCA7, RANBP1, ASF1B, MRM2, RAC3, BIRC5, MRPS2, SKA3, TAF5, CSE1L, TIMM23, BUB1, ATAD3A, CDK4, PES1, SIGMAR1, MCM7, MCM10, BORA,
UTP18, MCM3, DRG1, HPRT1, DSCC1, PSMB2, TCOF1, GRK6, EIF3D, NUDT5, FARSA, NUTF2, TOE1, USP10, TEDC2, RUMY4, CDCA5, LIN9, CHD1L, RP11-423H2.1, HMMR, TBCE, GPATCH4, NUF2, GTPBP4,
CCT8, KNSTRN, DCTPP1, FTSJ3, POLA2, MTHFD1L, TROAP, PLK1, RUMY2, DARS2, PBK, CTPS1, FOXM1, ABCF2, GLO1, ALKBH1, CCNB2, MAD2L1, CKS1B, ULBP3, TPX2, TSR1, IMPDH2, SLC10A4, PDXP,
KATNB1, SNRPA1, NUSAP1, REXO4, MAD2L2, CFAP20, HROB, PUSL1, PINX1, BRIX1, RPS2, CCT6A, NAA10, DLX1, CDK1, ZC3HC1, CCNF, KATNA1, EME1, GEMIN5, LBR, RAD51AP1, PRPF4, WDR5, CDC7,
ADISSP, TFAM, CDCA4, HNRNPC, MRGBP, HNRNPAB, PCNA, XTBD1, UBR7, PHF5A, NUP93, INTS13, ABT1, AURKA, RACGAP1, STRAP, RPS2P5, DNAJC9, BCCIP, KIF20A, NUP188, BMS1, BRMS1L, ZWILCH, RNF40,
PLAAT1, LSM4, KPNB1, SRM, RBM8A, RIOK1, RAE1, CDC23, NT5DC2, UBE2C, GINS2, GMNN, TIMELESS, UBL7, ABCE1, LYAR, ATIC, HMGB2, DEPDC1, PSMA4, C17orf58, PDCD2, POLR1E, C5orf34, GTSE1,
TRAP1, MRPL10, RPS15, POC1A, VRK1, PDCD2L, NAT10, LHX2, NIFK, DDX49, MRPS34, RPF1, EIF4A3, PRELID1, NT5C3B, SKA2, PTGES3, MTHFD1, CDKN3, CKAP5, WASF1, SMIM10, ATF4, PSMD1, GTF3C5
